RFTN1
Homo sapiens, miEAA, NPInter mature

microRNAs (15):
- hsa-miR-1253
- hsa-miR-425-3p
- hsa-miR-548d-3p
- hsa-miR-19a-3p
- hsa-miR-137-3p
- hsa-miR-376a-3p
- hsa-miR-2278
- hsa-miR-1226-3p
- hsa-miR-3157-5p
- hsa-miR-141-3p
- hsa-miR-376b-3p
- hsa-miR-19b-1-5p
- hsa-miR-497-3p
- hsa-miR-873-5p
- hsa-miR-200a-3p
